Organism: Homo sapiens
Source: miEAA, miRPathDB GO Biological process mature

microRNAs (2):
- hsa-miR-149-5p
- hsa-miR-193b-3p

microRNA set: meiotic spindle organization
